Structure: presumptive rhombomere 6
Species: Danio rerio
Database: Alliance of Genome Resources curated wild-type expression
Description: Embryonic structure, part of the neural keel, that gives rise to rhombomere 6.
Identifier: ZFA:0001210
Parent terms: is a anatomical entity; is a embryonic structure; part of hindbrain neural keel
Aspect: zebrafish anatomy

Genes expressed here (21):
- meis3 (myeloid ecotropic viral integration site 3): (Segmentation:1-4 somites, RNA in situ) PMID:11684652; (Segmentation:5-9 somites, RNA in situ) PMID:11684652
- hoxb3a (homeobox B3a): (Segmentation:5-9 somites, RNA in situ) PMID:15054858; (Segmentation:5-9 somites, RNA in situ) PMID:9425135; 1 more
- meis2a (Meis homeobox 2a): (Segmentation:1-4 somites, RNA in situ) PMID:11684652; (Segmentation:5-9 somites, RNA in situ) PMID:11684652
- egr2b (early growth response 2b): (Segmentation:5-9 somites, RNA in situ) PMID:19035352
- raraa (retinoic acid receptor, alpha a): (Segmentation:5-9 somites, RNA in situ) PMID:17195188
- irx3b (iroquois homeobox 3b): (Segmentation:5-9 somites, RNA in situ) PMID:16217788
- nr2f5 (nuclear receptor subfamily 2, group F, member 5): (Segmentation:5-9 somites, RNA in situ) PMID:22836912
- hoxa3a (homeobox A3a): (Segmentation:5-9 somites, RNA in situ) PMID:15054858
- meis1b (Meis homeobox 1 b): (Segmentation:5-9 somites, RNA in situ) PMID:11684652; (Segmentation:1-4 somites, RNA in situ) PMID:11684652
- cyp26b1 (cytochrome P450 family 26 subfamily B member 1): (Segmentation:1-4 somites, RNA in situ) PMID:21539831
- prox2 (prospero homeobox 2): (Segmentation:5-9 somites, RNA in situ) PMID:19035352
- cyp26c1 (cytochrome P450 family 26 subfamily C member 1): (Segmentation:1-4 somites, RNA in situ) PMID:17164423; (Segmentation:1-4 somites, RNA in situ) PMID:15979416; 4 more
- dtnba (dystrobrevin, beta a): (Segmentation:5-9 somites, RNA in situ) PMID:18042440
- hnf1ba (HNF1 homeobox Ba): (Segmentation:1-4 somites, RNA in situ) PMID:15175248; (Gastrula:Bud, RNA in situ) PMID:18945197; 1 more
- spry1 (sprouty homolog 1, antagonist of FGF signaling (Drosophila)): (Segmentation:1-4 somites, RNA in situ) PMID:21177344
- ackr3b (atypical chemokine receptor 3b): (Segmentation:5-9 somites, RNA in situ) PMID:23382464
- hoxb1a (homeobox B1a): (Segmentation:1-4 somites, RNA in situ) PMID:9425135; (Gastrula:Bud, RNA in situ) PMID:9425135
- mafba (MAF bZIP transcription factor Ba): (Segmentation:5-9 somites, RNA in situ) PMID:19152797; (Segmentation:5-9 somites, RNA in situ) PMID:21787765; 11 more
- fgfr2 (fibroblast growth factor receptor 2): (Segmentation:5-9 somites, RNA in situ) PMID:19007769
- id2a (inhibitor of DNA binding 2a): (Segmentation:5-9 somites, RNA in situ) PMID:16252281
- rarab (retinoic acid receptor, alpha b): (Segmentation:5-9 somites, RNA in situ) PMID:23990796; (Segmentation:5-9 somites, RNA in situ) PMID:17195188
